nucleosomal DNA binding
Saccharomyces cerevisiae S288C, Gene Ontology annotations

Binding to the DNA portion of a nucleosome.

Identifier: GO:0031492
Parent terms: is a chromatin DNA binding; is a nucleosome binding
Aspect: molecular function
Evidence codes: IBA biological aspect of ancestor; IDA direct assay; IPI physical interaction; NAS non-traceable author statement

Genes annotated directly (6):
- DPB4 (DNA polymerase epsilon noncatalytic subunit): enables, IDA PMID:19595716
- HHO1 (histone H1): enables, IBA
- RAP1 (DNA-binding transcription factor RAP1): enables, IDA PMID:19782036
- SNF2 (SWI/SNF catalytic subunit SNF2): enables, IDA PMID:18644858
- SWC3 (Swc3p): enables, IDA PMID:39357520; IBA
- SWR1 (chromatin-remodeling protein SWR1): enables, IDA PMID:35263135

Complexes and other annotated entities (4):
- ISW2 chromatin remodeling complex: enables, IPI PMID:17491017
- ISW2 chromatin remodeling complex variant 2: enables, IPI PMID:17491017
- SAGA complex: enables, NAS PMID:15647753
- SLIK (SAGA-like) complex: enables, IPI PMID:15647753
